IL2
Homo sapiens, Harmonizome dataset Pathway Commons Protein-Protein Interactions

interleukin 2. The protein encoded by this gene is a secreted cytokine that is important for the proliferation of T and B lymphocytes. The receptor of this cytokine is a heterotrimeric protein complex whose gamma chain is also shared by interleukin 4 (IL4) and interleukin 7 (IL7). The expression of this gene in mature thymocytes is monoallelic, which represents an unusual regulatory mode for controlling the precise expression of a single gene. The targeted disruption of a similar gene in mice leads to ulcerative colitis-like disease, which suggests an essential role of this gene in the immune response to antigenic stimuli. [provided by RefSeq, Jul 2008] (NCBI Entrez Gene Database, 3558)

Link: http://www.ncbi.nlm.nih.gov/gene/3558
Set type: interacting protein
Association: protein-protein associations from low-throughput or high-throughput protein-protein interaction data
Measurement: association by data aggregation

Genes (93):
ABI1 ABI2 ADAP1 AKT1 AKT2 AKT3 APC ARAP3 ARF6 ARHGEF4 B2M BRK1 BTK CD247 CD3D CD3E CD3G CD53 CD8A CD8B CISH CYFIP2 CYTH1 CYTH2 CYTH3
DGKA DOK1 DOK2 EPS8 FOXK2 GAB1 GRAP GSN HLA-A HRAS IFNA1 IKZF3 IL21R IL2RA IL2RB IL2RG IRS1 IRS2 ITK JAK1 JAK3 KHSRP KRAS LCK MAP2K1
MAP2K2 MAPK1 MAPK11 MAPK14 MAPK3 MAPK8 MAPK9 MTOR NCKAP1 NGFR NRAS PDPK1 PIK3CA PIK3CB PIK3R1 PRKCB PRKCE PRKCZ PTGES3 RAC1 RHOA RHOB RHOC RPS6KB1 SGK1
SGMS1 SHC1 SLA2 SMPD1 SOCS1 SOCS3 SOS1 SOS2 STAT1 STAT3 STAT5A STAT5B SYK TERT UGCG VAV2 WASF1 WASF2
